Organism: Homo sapiens
Source: Harmonizome dataset DISEASES Text-mining Gene-Disease Association Evidence Scores
Set type: disease
Association: gene-disease associations from automated text-mining of biomedical literature
Measurement: association by text-mining

Genes (60):
- CD68 (CD68 molecule)
- PPL (periplakin)
- GTSF1 (gametocyte specific factor 1)
- SPIC (Spi-C transcription factor)
- FSCN3 (fascin actin-bundling protein 3)
- FSCN2 (fascin actin-bundling protein 2, retinal)
- KIFBP (kinesin family binding protein)
- FSCN1 (fascin actin-bundling protein 1)
- DSP (desmoplakin)
- EVPL (envoplakin)
- CXCL13 (C-X-C motif chemokine ligand 13)
- CLEC12A (C-type lectin domain family 12 member A)
- ITGAD (integrin subunit alpha D)
- TNFAIP2 (TNF alpha induced protein 2)
- SPEN (spen family transcriptional repressor)
- RBM15 (RNA binding motif protein 15)
- DSG3 (desmoglein 3)
- LY75 (lymphocyte antigen 75)
- VAPA (VAMP associated protein A)
- TNFRSF8 (TNF receptor superfamily member 8)
- ENPEP (glutamyl aminopeptidase)
- TCL1A (TCL1 family AKT coactivator A)
- BTC (betacellulin)
- NGFR (nerve growth factor receptor)
- TRAF1 (TNF receptor associated factor 1)
- CD34 (CD34 molecule)
- GJB6 (gap junction protein beta 6)
- ID2 (inhibitor of DNA binding 2)
- COL3A1 (collagen type III alpha 1 chain)
- LUM (lumican)
- PTPRC (protein tyrosine phosphatase receptor type C)
- PAX5 (paired box 5)
- DSG1 (desmoglein 1)
- ARHGEF1 (Rho guanine nucleotide exchange factor 1)
- CLDN4 (claudin 4)
- CD209 (CD209 molecule)
- ACTA1 (actin alpha 1, skeletal muscle)
- ID1 (inhibitor of DNA binding 1)
- LYVE1 (lymphatic vessel endothelial hyaluronan receptor 1)
- EDA (ectodysplasin A)
- CALD1 (caldesmon 1)
- PAX2 (paired box 2)
- CLDN1 (claudin 1)
- CD86 (CD86 molecule)
- CLDN7 (claudin 7)
- HBEGF (heparin binding EGF like growth factor)
- EGFR (epidermal growth factor receptor)
- PMEL (premelanosome protein)
- CD163 (CD163 molecule)
- REL (REL proto-oncogene, NF-kB subunit)
- CRNN (cornulin)
- NKX2-1 (NK2 homeobox 1)
- KRT8 (keratin 8)
- MLANA (melan-A)
- CD22 (CD22 molecule)
- EWSR1 (EWS RNA binding protein 1)
- CCNB1 (cyclin B1)
- SMUG1 (single-strand-selective monofunctional uracil-DNA glycosylase 1)
- SLC2A1 (solute carrier family 2 member 1)
- PDPN (podoplanin)

Set: dendritic cell sarcoma
A histiocytic and dendritic cell cancer that is mainly located_in lymph nodes. (Human Disease Ontology, DOID_7849)
